# Gait Disorders, Neurologic

Organism: Homo sapiens
Source: Harmonizome dataset HuGE Navigator Gene-Phenotype Associations
Set type: phenotype
Association: gene-phenotype associations by automated GWAS curation
Measurement: genetic association by text-mining

Genes (8):
- CHRNA3 (cholinergic receptor nicotinic alpha 3 subunit)
- MT-TL1 (mitochondrially encoded tRNA leucine 1 (UUA/G))
- MT-TK (mitochondrially encoded tRNA lysine)
- HTR2A (5-hydroxytryptamine receptor 2A)
- COMT (catechol-O-methyltransferase)
- TPH2 (tryptophan hydroxylase 2)
- CHRNA7 (cholinergic receptor nicotinic alpha 7 subunit)
- TPH1 (tryptophan hydroxylase 1)
